increased retina rod cell number
Mus musculus, Mouse Genome Informatics, Mammalian Phenotype annotations of single-gene genotypes

greater number of one of the photoreceptor cell types of the vertebrate retina, in which the photopigment is in stacks of membranous disks separate from the outer cell membrane

Identifier: MP:0008452
Synonyms: increased number of retinal rod cells; increased retinal rod cell number
Parent terms: is a abnormal retina rod cell morphology; is a increased retina photoreceptor cell number

Genes whose perturbation gives this phenotype (1):
- Mapk8 (mitogen-activated protein kinase 8): Mapk8<tm1Wag>/Mapk8<tm1Wag> PMID:31450635
